Organism: Xenopus laevis
Source: Gene Ontology annotations
Aspect: molecular function
Evidence codes: IEA electronic annotation; ISS sequence or structural similarity

Genes annotated directly (1):
- srd5a3.S (steroid 5 alpha-reductase 3 S homeolog): enables, IEA; ISS

Genes annotated directly: enables, IEA (4):
srd5a2.S, srd5a3.L, srd5a1.S, srd5a2.L

GO term: 3-oxo-5-alpha-steroid 4-dehydrogenase (NADP+) activity
Catalysis of the reaction: 3-oxo-5alpha-steroid + NADP+ = a 3-oxo-delta(4)-steroid + H+ + NADPH.
Identifier: GO:0047751
Parent terms: is a 3-oxo-5-alpha-steroid 4-dehydrogenase activity; is a enone reductase activity
